Organism: Homo sapiens
Source: Harmonizome dataset PFOCR Pathway Figure Associations 2024
Set type: pathway
Association: protein-pathway associations extracted from figures in published literature
Measurement: association by literature curation

Genes (8):
TLR4, TLR7, TLR2, TLR9, UNC93B1, CD4, MYD88, IRF8

Gene list: PMC10907749__F1
Host immune responses to T. gondii infection (Pathway Figure Optical Character Recognition, )
Study: PMC10907749
Link: https://pfocr.wikipathways.org/figures/PMC10907749__F1.html
